# BLOC-2 complex

Organism: Canis lupus familiaris
Source: Gene Ontology annotations
Aspect: cellular component
Evidence codes: IBA biological aspect of ancestor; IEA electronic annotation

A protein complex required for the biogenesis of specialized organelles of the endosomal-lysosomal system, such as melanosomes and platelet dense granules. The human complex contains the Hps3, Hps5, and Hps6 proteins; the mouse complex contains ru2 and ru.

Genes annotated directly (3):
- HPS3 (HPS3 biogenesis of lysosomal organelles complex 2 subunit 1): part of, IBA; IEA
- HPS5 (HPS5 biogenesis of lysosomal organelles complex 2 subunit 2): part of, IEA
- HPS6 (HPS6 biogenesis of lysosomal organelles complex 2 subunit 3): part of, IBA; IEA

Identifier: GO:0031084
Parent terms: is a BLOC complex
